Disease: isolated growth hormone deficiency type III
Species: Xenopus laevis
Database: Alliance of Genome Resources disease annotations
Description: An isolated growth hormone deficiency characterized by dwarfism, variable occurence of hypogammaglobulinemia, and a generally good response to growth hormone therapy that has material basis in mutation in the BTK gene on chromosome Xq22.1.
Identifier: DOID:0060875
Synonyms: congenital IGHD type III; congenital isolated GH deficiency type III; congenital isolated growth hormone deficiency type III; Fleisher syndrome; Growth Hormone Deficiency with Hypogammaglobulinemia; Hypogammaglobulinemia and Isolated Growth Hormone Deficiency, X-Linked
Parent terms: is a isolated growth hormone deficiency; is a X-linked recessive disease; is a agammaglobulinemia
Evidence codes: IEA electronic annotation

Associated genes (1):
- btk.L (Bruton tyrosine kinase L homeolog): implicated via orthology, IEA based on BTK (Hsa)
